Organism: Danio rerio
Source: Alliance of Genome Resources disease annotations
Evidence codes: IEA electronic annotation

Associated genes (2):
- mmp2 (matrix metallopeptidase 2): marker via orthology, IEA based on MMP2 (Hsa)
- mmp9 (matrix metallopeptidase 9): marker via orthology, IEA based on MMP9 (Hsa)

Further genes annotated to more specific terms (2):
pstpip1a, pstpip1b

Disease: pyoderma gangrenosum
An idiopathic, rapidly evolving, and severely debilitating disease occurring most commonly in association with chronic ulcerative colitis. It is characterized by the presence of boggy, purplish ulcers with undermined borders, appearing mostly on the legs. The majority of cases are in people between 40 and 60 years old. Its etiology is unknown.
Identifier: DOID:8553
Parent terms: is a pyoderma; is a chronic ulcer of skin; is a vascular skin disease
Child terms with annotated genes: PAPA syndrome (2)
